purine ribonucleotide metabolic process (GO:0009150)
Caenorhabditis elegans, WormEnrichr library GO Biological Process AutoRIF

Set type: genes linked to the term through PubMed papers that mention both

Genes (40):
C56E6.2, egl-4, wsp-1, hosl-1, lin-14, oig-1, dhrs-4, dyn-1, unc-31, pde-1, ser-7, flp-19, laf-1, hsp-70, daf-11, daf-2, skn-1, gpa-3, unc-55, glb-5, crh-1, rga-5, fic-1, sod-3, hsf-1,
kin-2, tax-4, hif-1, gcy-35, gcy-8, rhgf-1, daf-16, odr-1, tax-2, unc-30, aak-2, kcc-3, rho-1, tir-1, gcy-9
